Organism: Homo sapiens
Source: Enrichr library Rare Diseases GeneRIF Gene Lists
Set type: genes associated with a disease
Resource: https://www.ncbi.nlm.nih.gov/gene/about-generif

Genes (9):
CASK EFHC2 FZD4 LGR4 MAOA MAOB NDP TSPAN12 VCAN

Gene set: Norrie disease
